# NCAM1 interactions

Organism: Homo sapiens
Source: Harmonizome dataset Reactome Pathways 2024
Set type: pathway
Association: protein-pathway associations from curated pathways
Measurement: association by literature curation

Genes (42):
- CACNA1C (calcium voltage-gated channel subunit alpha1 C)
- COL4A2 (collagen type IV alpha 2 chain)
- GFRA1 (GDNF family receptor alpha 1)
- COL6A1 (collagen type VI alpha 1 chain)
- COL9A3 (collagen type IX alpha 3 chain)
- COL4A1 (collagen type IV alpha 1 chain)
- COL2A1 (collagen type II alpha 1 chain)
- COL4A3 (collagen type IV alpha 3 chain)
- ARTN (artemin)
- GFRA2 (GDNF family receptor alpha 2)
- ST8SIA4 (ST8 alpha-N-acetyl-neuraminide alpha-2,8-sialyltransferase 4)
- GDNF (glial cell derived neurotrophic factor)
- CACNA1G (calcium voltage-gated channel subunit alpha1 G)
- COL6A6 (collagen type VI alpha 6 chain)
- COL9A1 (collagen type IX alpha 1 chain)
- COL4A5 (collagen type IV alpha 5 chain)
- CACNB4 (calcium voltage-gated channel auxiliary subunit beta 4)
- PRNP (prion protein (Kanno blood group))
- COL4A4 (collagen type IV alpha 4 chain)
- COL3A1 (collagen type III alpha 1 chain)
- CNTN2 (contactin 2)
- GFRA4 (GDNF family receptor alpha 4)
- AGRN (agrin)
- CACNA1S (calcium voltage-gated channel subunit alpha1 S)
- COL9A2 (collagen type IX alpha 2 chain)
- NCAN (neurocan)
- CACNB1 (calcium voltage-gated channel auxiliary subunit beta 1)
- COL6A2 (collagen type VI alpha 2 chain)
- COL6A3 (collagen type VI alpha 3 chain)
- NRTN (neurturin)
- NCAM1 (neural cell adhesion molecule 1)
- CACNA1I (calcium voltage-gated channel subunit alpha1 I)
- CACNA1H (calcium voltage-gated channel subunit alpha1 H)
- COL6A5 (collagen type VI alpha 5 chain)
- ST8SIA2 (ST8 alpha-N-acetyl-neuraminide alpha-2,8-sialyltransferase 2)
- COL5A2 (collagen type V alpha 2 chain)
- COL5A1 (collagen type V alpha 1 chain)
- CACNB2 (calcium voltage-gated channel auxiliary subunit beta 2)
- CACNA1D (calcium voltage-gated channel subunit alpha1 D)
- PSPN (persephin)
- COL5A3 (collagen type V alpha 3 chain)
- CACNB3 (calcium voltage-gated channel auxiliary subunit beta 3)

Link: https://reactome.org/PathwayBrowser/#/R-HSA-419037
